subperineurial glial sheath
Drosophila melanogaster, FlyBase phenotype annotations (phenotypic class, or the anatomical structure affected)

Inner glial cell layer of the perineurium that is probably not derived from the mesoderm (Edwards et al., 1994). This layer form an ion permeability barrier, functionally similar to the endothelial cells of the mammalian blood-brain barrier (Limmer et al., 2014).

Identifier: FBbt:00007091
Synonyms: barrier glial cell layer; sub-perineurial glial sheath
Parent terms: is a portion of tissue; part of perineurium
Child terms with annotated genes: subperineurial glial cell (18)

Genes whose perturbation gives this phenotype (4):
- mir-285 (mir-285 stem loop): mir-285<KO> PMID:25535920
- mir-8 (mir-8 stem loop): mir-8<Δ2> PMID:25535920
- mir-9a (mir-9a stem loop): mir-9a<J22> PMID:25535920
- Rbp9 (RNA-binding protein 9): Rbp9<P2690> (adult stage) PMID:20069381

Further genes annotated to more specific terms (17):
- gcm (glial cells missing)
- N (Notch)
- fzr (fizzy-related)
- Ntan1 (N-terminal amidohydrolase 1)
- cold (coiled)
- Pka-C1 (Protein kinase, cAMP-dependent, catalytic subunit 1)
- Ubx (Ultrabithorax)
- mam (mastermind)
- nej (nejire)
- egh (egghead)
- loco (locomotion defects)
- spin (spinster)
- hkb (huckebein)
- numb (numb)
- tgo (tango)
- abd-A (abdominal A)
- aurA (aurora A)
